CNOT8 (Homo sapiens): relations recorded in curated interaction databases

CNOT8 interacts with AGO2 (IntAct/BioGRID) [PMID 21981923]; ANKRD17 (BioGRID) [PMID 29395067]; AURKA (IntAct/BioGRID) [PMID 26186194, 28514442]; BTG1 (IntAct/BioGRID/HPRD) [PMID 11136725, 16189514, 20211142, 21900206, 25416956, 31515488]; BTG2 (IntAct/BioGRID/HPRD) [PMID 11136725, 25416956]; BTG3 (IntAct) [PMID 35914814]; CACYBP (IntAct) [PMID 17353931]; CAPZA1 (IntAct/BioGRID) [PMID 17353931, 33961781]; CAPZA2 (IntAct/BioGRID) [PMID 26186194, 28514442, 33961781]; CAPZB (BioGRID) [PMID 33961781, 35271311]; CASP4 (BioGRID) [PMID 33961781]; CNOT1 (IntAct/DIP/BioGRID/HPRD) [PMID 10637334, 11805826, 16778766, 17353931, 22977175, 26496610 and 1 more]; CNOT10 (IntAct/DIP/BioGRID) [PMID 11805826, 17353931, 33961781]; CNOT11 (IntAct/BioGRID) [PMID 28514442, 33961781]; CNOT2 (IntAct/DIP/BioGRID/HPRD) [PMID 11805826, 16778766, 26496610, 29395067]; CNOT3 (IntAct/BioGRID/HPRD) [PMID 10637334, 16778766, 33961781]; CNOT4 (BioGRID/HPRD) [PMID 10637334, 30692204]; CNOT6 (IntAct/DIP/HPRD) [PMID 10637334, 11747467, 11805826, 17452450]; CNOT6L (IntAct/BioGRID) [PMID 17452450, 29395067, 32296183, 33961781]; CNOT7 (DIP) [PMID 11805826]; CNOT9 (DIP/BioGRID) [PMID 11805826, 29395067]; CPEB1 (IntAct/BioGRID) [PMID 35140242]; CPEB4 (BioGRID) [PMID 29395067]; CRYAA (BioGRID) [PMID 24453475, 33961781]; CT55 (BioGRID) [PMID 26186194].
CNOT8 interacts with ELAVL1 (BioGRID) [PMID 19322201]; ESR1 (IntAct/BioGRID) [PMID 31527615]; EZR (IntAct) [PMID 17353931]; FANCD2OS (BioGRID) [PMID 33961781]; FCGR3B (BioGRID) [PMID 26186194]; FHL2 (BioGRID) [PMID 33961781]; FPR1 (BioGRID) [PMID 33961781]; GADD45B (IntAct/BioGRID) [PMID 28514442, 33961781]; GARRE1 (BioGRID) [PMID 29395067]; GPBP1L1 (IntAct/BioGRID) [PMID 28514442, 33961781]; GPR45 (BioGRID) [PMID 33961781]; HELZ (BioGRID) [PMID 29395067]; HTT (IntAct/BioGRID) [PMID 25959826]; LDHD (IntAct/BioGRID) [PMID 26496610]; LIPM (IntAct) [PMID 17353931]; MAGEA9 (BioGRID) [PMID 33961781]; MAGEA9B (BioGRID) [PMID 33961781]; MARCKS (IntAct) [PMID 17353931]; MCM7 (IntAct/BioGRID) [PMID 17353931]; MEX3B (BioGRID) [PMID 29395067]; MMP7 (IntAct/BioGRID) [PMID 26186194, 28514442, 33961781]; NANOS1 (BioGRID) [PMID 33961781]; NANOS2 (IntAct/BioGRID) [PMID 28514442, 33961781]; NR3C1 (BioGRID) [PMID 31182584]; NUP35 (BioGRID) [PMID 32344865].
CNOT8 interacts with OBI1 (BioGRID) [PMID 29395067]; OTUB1 (IntAct) [PMID 17353931]; PABPN1L (BioGRID) [PMID 33961781]; PATL1 (IntAct) [PMID 20584987]; PLEKHA4 (BioGRID) [PMID 31091453]; PRMT1 (BioGRID) [PMID 17264152]; PUM1 (IntAct/DIP/BioGRID) [PMID 16715093, 29395067]; RC3H1 (BioGRID) [PMID 23663784, 26170170]; RC3H2 (BioGRID) [PMID 23663784]; RIBC1 (IntAct/BioGRID) [PMID 28514442, 33961781]; SCGN (BioGRID) [PMID 33961781]; SPRTN (BioGRID) [PMID 33567341]; STAU1 (BioGRID) [PMID 36232890]; TACSTD2 (BioGRID) [PMID 33961781]; TAF1 (BIND) [PMID 12808131]; TEX13A (IntAct/BioGRID) [PMID 28514442, 33961781]; TMEM131 (BioGRID) [PMID 33961781]; TNRC6A (IntAct/BioGRID) [PMID 21981923, 29395067]; TNRC6B (IntAct/BioGRID) [PMID 21981923, 29395067]; TNRC6C (IntAct/BioGRID) [PMID 21981923, 21984184, 29395067]; TOB1 (IntAct/BioGRID) [PMID 28514442, 33961781]; TOB2 (IntAct/BioGRID) [PMID 25416956]; UNK (BioGRID) [PMID 25737280, 29395067]; USP11 (IntAct/BioGRID) [PMID 26496610]; VCP (BioGRID) [PMID 23383273].
CNOT8 interacts with YTHDF2 (BioGRID) [PMID 29395067]; YTHDF3 (BioGRID) [PMID 29395067]; ZC3H7A (BioGRID) [PMID 29395067, 30995489]; ZFP36 (BioGRID) [PMID 21078877, 29395067].
CNOT8 is affected by divalent metal cation (IntAct) [PMID 14681455, 19558367, 24121232, 31320642, 33138308]; magnesium(2+) (IntAct) [PMID 14681455, 19558367, 24121232, 31320642, 33138308].
CNOT8 is in a complex with CNOT1 (IntAct/CORUM) [PMID 14681455, 19558367, 24121232, 31320642, 33138308]; CNOT10 (IntAct/CORUM) [PMID 14681455, 19558367, 24121232, 31320642, 33138308]; CNOT11 (IntAct/CORUM) [PMID 14681455, 19558367, 24121232, 31320642, 33138308]; CNOT2 (IntAct/CORUM) [PMID 14681455, 19558367, 24121232, 31320642, 33138308]; CNOT3 (IntAct/CORUM) [PMID 14681455, 19558367, 24121232, 31320642, 33138308]; CNOT4 (IntAct) [PMID 14681455, 19558367, 24121232, 31320642, 33138308]; CNOT6 (IntAct/CORUM) [PMID 14681455, 19558367, 24121232, 31320642, 33138308]; CNOT6L (IntAct/CORUM) [PMID 14681455, 19558367, 24121232, 31320642, 33138308]; CNOT9 (IntAct/CORUM) [PMID 14681455, 19558367, 24121232, 31320642, 33138308]; TNKS1BP1 (IntAct/CORUM) [PMID 14681455, 19558367, 24121232, 31320642, 33138308].